GO term: regulation of multicellular organism growth
Species: Xenopus laevis
Database: Gene Ontology annotations
Description: Any process that modulates the frequency, rate or extent of growth of the body of an organism so that it reaches its usual body size.
Identifier: GO:0040014
Synonyms: regulation of body growth; regulation of body size
Parent terms: is a regulation of developmental growth; is a regulation of multicellular organismal process
Regulates: regulates multicellular organism growth
Aspect: biological process
Evidence codes: IEA electronic annotation; ISS sequence or structural similarity

Genes annotated directly (2):
- fto.L (FTO alpha-ketoglutarate dependent dioxygenase L homeolog): acts upstream of or within, IEA
- app.L (amyloid beta precursor protein L homeolog): acts upstream of or within, ISS
